3-hydroxyisobutyryl-CoA hydrolase activity
Schizosaccharomyces pombe, Gene Ontology annotations

Catalysis of the reaction: 3-hydroxy-2-methylpropanoyl-CoA + H2O = CoA + 3-hydroxy-2-methylpropanoate.

Identifier: GO:0003860
Parent terms: is a short-chain fatty acyl-CoA hydrolase activity
Aspect: molecular function
Evidence codes: IBA biological aspect of ancestor; IEA electronic annotation; ISS sequence or structural similarity

Genes annotated directly (1):
- snr1 (mitochondrial 37S ribosomal protein mS47): enables, IEA; ISS; IBA
